hereditary spherocytosis type 1
Caenorhabditis elegans, Alliance of Genome Resources disease annotations

A hereditary spherocytosis that has material basis in an autosomal dominant mutation of the ANK1 gene on chromosome 8p11.21.

Identifier: DOID:0110916
Synonyms: ANK1-RELATED CONDITION; ANK1-RELATED DISORDERS; hereditary spherocytosis 1; HS1; SPH; SPH1
Parent terms: is a autosomal dominant disease; is a autosomal recessive disease; is a hereditary spherocytosis
Evidence codes: IEA electronic annotation

Associated genes (4):
- add-1 (Adducin-related protein 1;Class II aldolase/adducin N-terminal domain-containing protein): implicated via orthology, IEA based on Add2 (Mmu)
- add-2 (Adducin-related protein 2;Class II aldolase/adducin N-terminal domain-containing protein): implicated via orthology, IEA based on Add2 (Mmu)
- spc-1 (Spectrin alpha chain): implicated via orthology, IEA based on Spta1 (Mmu)
- unc-44 (AO66 ankyrin;Ankyrin-2;Trans-sialidase;UNC-44;ZU5 domain-containing protein): implicated via orthology, IEA based on ANK1 (Hsa), Ank1 (Mmu)
